Relations of Saccharomyces cerevisiae RPL37A in curated interaction databases, through Pathway Commons

RPL37A interacts with HAT1 (IntAct/BioGRID) [PMID 16554755]; LSM1 (BioGRID) [PMID 23222640]; NAB2 (BioGRID) [PMID 19840948]; NOC4 (BioGRID) [PMID 29361028]; RPF2 (IntAct/BioGRID) [PMID 21926967, 22893726, 23788678]; RPL10 (IntAct) [PMID 16554755]; SLF1 (BioGRID) [PMID 22271760]; TOM1 (BioGRID) [PMID 27552055]; URB2 (BioGRID) [PMID 23268442].